Relations of Homo sapiens GBF1 in curated interaction databases, through Pathway Commons

GBF1 interacts with AAK1 (BioGRID) [PMID 31519766]; ABCF3 (BioGRID) [PMID 31519766]; ACTA1 (BioGRID) [PMID 31519766]; ACTN4 (BioGRID) [PMID 31519766]; AHNAK (BioGRID) [PMID 31519766]; AHNAK2 (BioGRID) [PMID 31519766]; AIFM1 (BioGRID) [PMID 33961781]; ANKRD17 (BioGRID) [PMID 31519766]; ARF6 (BIND); ARFGAP1 (BioGRID) [PMID 31519766]; ARHGAP35 (BioGRID) [PMID 31519766]; ARHGEF16 (BioGRID) [PMID 31519766]; ARMH3 (BioGRID) [PMID 31519766]; ASCC3 (BioGRID) [PMID 31519766]; ATG2B (BioGRID) [PMID 31519766]; AURKB (BioGRID) [PMID 31586073]; B3GAT1 (BioGRID) [PMID 34079125]; BAG1 (BioGRID) [PMID 34428256]; BAG3 (BioGRID) [PMID 31519766]; BAP1 (BioGRID) [PMID 35446349]; BET1 (IntAct/BioGRID) [PMID 29568061]; BIRC6 (BioGRID) [PMID 22863883]; BRAP (BioGRID) [PMID 31519766]; BRCA1 (BioGRID) [PMID 34591612]; BSG (BioGRID) [PMID 33961781].
GBF1 interacts with BTRC (BioGRID) [PMID 25900982, 29898406]; C17orf78 (BioGRID) [PMID 33961781]; C1orf210 (BioGRID) [PMID 33961781]; C5AR2 (BioGRID) [PMID 33961781]; CACYBP (BioGRID) [PMID 31519766]; CALD1 (BioGRID) [PMID 31519766]; CAP1 (BioGRID) [PMID 31519766]; CAPZA1 (BioGRID) [PMID 31519766]; CAV1 (BioGRID) [PMID 34079125]; CCAR2 (BioGRID) [PMID 22863883]; CCDC25 (BioGRID) [PMID 31519766]; CCNF (BioGRID) [PMID 36114006]; CCT8 (BioGRID) [PMID 31519766]; CD2AP (BioGRID) [PMID 31519766]; CD40 (BioGRID) [PMID 33961781]; CD70 (BioGRID) [PMID 33961781]; CDC73 (BioGRID) [PMID 27462432]; CDK1 (BioGRID) [PMID 29898406]; CDK6 (BioGRID) [PMID 31519766]; CFTR (IntAct) [PMID 36012204]; CGAS (BioGRID) [PMID 31519766]; CHRM3 (IntAct/BioGRID) [PMID 28514442, 33961781]; CHRM4 (BioGRID) [PMID 33961781]; CHRNA1 (BioGRID) [PMID 33961781]; CHTOP (BioGRID) [PMID 31519766].
GBF1 interacts with CIP2A (BioGRID) [PMID 31519766]; CKAP5 (BioGRID) [PMID 31519766]; CLEC2B (BioGRID) [PMID 33961781]; CLINT1 (BioGRID) [PMID 31519766]; CNN2 (BioGRID) [PMID 31519766]; COMTD1 (BioGRID) [PMID 33961781]; COPB1 (IntAct) [PMID 19039328]; COPG1 (IntAct/BioGRID) [PMID 19039328, 30567983]; COPG2 (BioGRID) [PMID 31519766]; CORO1B (BioGRID) [PMID 31519766]; CORO1C (BioGRID) [PMID 31519766]; CRK (BioGRID) [PMID 31519766]; CRKL (BioGRID) [PMID 31519766]; CSDE1 (BioGRID) [PMID 31519766]; CSNK2A1 (BioGRID) [PMID 29898406]; CSTPP1 (BioGRID) [PMID 31519766]; CTDP1 (IntAct/BioGRID) [PMID 31240132]; CTNND1 (BioGRID) [PMID 31519766]; CTTN (BioGRID) [PMID 31519766]; CUL3 (BioGRID) [PMID 35563538]; CUL4A (BioGRID) [PMID 32235678]; CYB5B (BioGRID) [PMID 33961781]; DAB2 (BioGRID) [PMID 31519766]; DBNL (BioGRID) [PMID 31519766]; DBT (BioGRID) [PMID 31519766].
GBF1 interacts with DCTN1 (BioGRID) [PMID 31519766]; DCTN2 (BioGRID) [PMID 31519766]; DENND4C (BioGRID) [PMID 31519766]; DHX29 (BioGRID) [PMID 31519766]; DIAPH3 (BioGRID) [PMID 31519766]; DLG5 (BioGRID) [PMID 31519766]; DLK2 (IntAct/BioGRID) [PMID 28514442, 33961781]; DNMBP (BioGRID) [PMID 31519766]; DSG2 (BioGRID) [PMID 31519766]; DVL2 (BioGRID) [PMID 31519766]; DVL3 (BioGRID) [PMID 31519766]; DYRK1A (BioGRID) [PMID 31024071]; EBAG9 (BioGRID) [PMID 34079125]; ECD (BioGRID) [PMID 31519766]; ECHDC1 (BioGRID) [PMID 31519766]; ECPAS (BioGRID) [PMID 31519766]; EFHD2 (BioGRID) [PMID 31519766]; EFNA4 (BioGRID) [PMID 33961781]; EGFR (BioGRID) [PMID 23956138, 28065597]; EGLN3 (BioGRID) [PMID 26972000]; EIF3A (BioGRID) [PMID 31519766]; EIF3E (BioGRID) [PMID 31519766]; EIF3M (BioGRID) [PMID 31519766]; EIF4B (BioGRID) [PMID 31519766]; EIF4E2 (BioGRID) [PMID 31519766].
GBF1 interacts with EIF4G1 (BioGRID) [PMID 31519766]; EIF4G2 (BioGRID) [PMID 31519766]; EIF5 (BioGRID) [PMID 31519766]; ELOVL5 (BioGRID) [PMID 34079125]; ELP4 (BioGRID) [PMID 31519766]; ELP5 (BioGRID) [PMID 31519766]; ELP6 (BioGRID) [PMID 31519766]; EPB41 (BioGRID) [PMID 31519766]; EPB41L2 (BioGRID) [PMID 31519766]; EPHA1 (IntAct/BioGRID) [PMID 28514442, 33961781]; EPS15L1 (BioGRID) [PMID 22863883, 31519766]; ERBIN (BioGRID) [PMID 31519766]; ERC1 (BioGRID) [PMID 31519766]; ERGIC2 (BioGRID) [PMID 34079125]; EVA1C (BioGRID) [PMID 33961781]; EZR (BioGRID) [PMID 31519766]; F2RL1 (BioGRID) [PMID 33961781]; FAM174A (BioGRID) [PMID 33961781]; FAM234A (BioGRID) [PMID 33961781]; FAM91A1 (BioGRID) [PMID 31519766]; FAM98A (BioGRID) [PMID 31519766]; FASN (BioGRID) [PMID 31519766]; FBXO7 (IntAct/BioGRID) [PMID 26496610]; FBXW11 (BioGRID) [PMID 25332235, 25515538, 25900982]; FERMT2 (BioGRID) [PMID 31519766].
GBF1 interacts with FFAR1 (BioGRID) [PMID 33961781]; FIS1 (BioGRID) [PMID 33961781]; FLNB (BioGRID) [PMID 31519766]; FMR1 (IntAct) [PMID 31413325]; FOXB1 (IntAct/BioGRID) [PMID 25609649]; FOXG1 (IntAct/BioGRID) [PMID 25609649]; FOXI2 (IntAct/BioGRID) [PMID 25609649]; FOXL1 (IntAct/BioGRID) [PMID 25609649]; FPR1 (BioGRID) [PMID 33961781]; FXYD3 (BioGRID) [PMID 33961781]; GAK (BioGRID) [PMID 31519766]; GAPVD1 (BioGRID) [PMID 31519766]; GCN1 (BioGRID) [PMID 31519766]; GEMIN5 (BioGRID) [PMID 31519766]; GIGYF2 (BioGRID) [PMID 31519766]; GJA1 (BioGRID) [PMID 34079125]; GJD3 (BioGRID) [PMID 34079125]; GML (IntAct/BioGRID) [PMID 28514442, 33961781]; GOLGA1 (BioGRID) [PMID 34079125]; GOLGA2 (BioGRID) [PMID 31519766]; GOLGA3 (BioGRID) [PMID 31519766]; GOLGA5 (BioGRID) [PMID 31519766]; GPR17 (BioGRID) [PMID 33961781]; GPR182 (BioGRID) [PMID 33961781]; GPR45 (BioGRID) [PMID 33961781].
GBF1 interacts with GPR55 (BioGRID) [PMID 33961781]; GSDME (BioGRID) [PMID 31519766]; GSPT1 (BioGRID) [PMID 31519766]; GTF3C5 (BioGRID) [PMID 31519766]; GYPA (BioGRID) [PMID 33961781]; HAUS6 (BioGRID) [PMID 31519766]; HCST (BioGRID) [PMID 33961781]; HDAC6 (BioGRID) [PMID 23703321]; HDLBP (BioGRID) [PMID 31519766]; HIF1A (BioGRID) [PMID 27320910]; HLA-B (BioGRID) [PMID 33961781]; HLA-DQB1 (BioGRID) [PMID 33961781]; HNF4A (BIND) [PMID 14988562]; HRAS (IntAct/BioGRID) [PMID 34591612]; HSCB (IntAct/BioGRID) [PMID 28380382]; HSPA1A (BioGRID) [PMID 32687490]; HSPA1B (BioGRID) [PMID 32687490]; HSPA7 (BioGRID) [PMID 32687490]; HSPH1 (BioGRID) [PMID 31519766]; IARS2 (BioGRID) [PMID 31519766]; IMPDH2 (BioGRID) [PMID 31519766]; IPO7 (BioGRID) [PMID 31519766]; IPO9 (BioGRID) [PMID 31519766]; IRS4 (IntAct/BioGRID) [PMID 25036637]; ITGAD (BioGRID) [PMID 33961781].
GBF1 interacts with IVNS1ABP (BioGRID) [PMID 23825951]; JPT1 (BioGRID) [PMID 31519766]; JPT2 (BioGRID) [PMID 31519766]; JUP (BioGRID) [PMID 31519766]; KANK2 (BioGRID) [PMID 31519766]; KBTBD7 (IntAct/BioGRID) [PMID 20562859]; KIF11 (BioGRID) [PMID 31519766]; KIF14 (BioGRID) [PMID 31586073]; KIF15 (BioGRID) [PMID 31519766]; KIF4A (BioGRID) [PMID 26344197]; KIF5B (BioGRID) [PMID 31519766]; KLC1 (BioGRID) [PMID 31519766]; KLC2 (BioGRID) [PMID 31519766]; KPNA2 (BioGRID) [PMID 31519766]; LARP1 (BioGRID) [PMID 31519766]; LIMA1 (BioGRID) [PMID 31519766]; LIMCH1 (BioGRID) [PMID 31519766]; LRBA (BioGRID) [PMID 31519766]; LRRC31 (BioGRID) [PMID 33005030]; LYPD1 (BioGRID) [PMID 33961781]; LYPD3 (IntAct/BioGRID) [PMID 26186194, 28514442, 33961781]; MAP1LC3B (BioGRID) [PMID 31006538]; MAP7D3 (BioGRID) [PMID 31519766]; MFSD4A (BioGRID) [PMID 33961781]; MGARP (BioGRID) [PMID 33961781].
GBF1 interacts with MILR1 (IntAct/BioGRID) [PMID 28514442, 33961781]; MRE11 (BioGRID) [PMID 31519766]; MROH2B (IntAct/BioGRID) [PMID 30021884]; MRTFB (BioGRID) [PMID 31519766]; MYH9 (BioGRID) [PMID 31519766]; MYOF (BioGRID) [PMID 31519766]; MYPN (BioGRID) [PMID 31519766]; NACA (BioGRID) [PMID 31519766]; NCAPH (BioGRID) [PMID 22863883]; NCKAP1 (BioGRID) [PMID 31519766]; NPM3 (BioGRID) [PMID 31519766]; NPTN (BioGRID) [PMID 33961781]; NPY2R (IntAct/BioGRID) [PMID 28514442, 33961781]; NTRK1 (BioGRID) [PMID 25921289]; NUDC (BioGRID) [PMID 31519766]; NUMBL (BioGRID) [PMID 31519766]; NUP133 (BioGRID) [PMID 31519766]; NUP85 (BioGRID) [PMID 22863883]; OCIAD1 (BioGRID) [PMID 33961781]; ONECUT1 (BIND) [PMID 14988562]; P2RY10 (BioGRID) [PMID 33961781]; P2RY8 (BioGRID) [PMID 33961781]; PACC1 (IntAct/BioGRID) [PMID 28514442, 33961781]; PAICS (BioGRID) [PMID 31519766]; PARVA (BioGRID) [PMID 31519766].
GBF1 interacts with PATL1 (BioGRID) [PMID 31519766]; PDAP1 (BioGRID) [PMID 31519766]; PDCD5 (BioGRID) [PMID 31519766]; PDE1A (BioGRID) [PMID 31519766]; PDLIM5 (BioGRID) [PMID 31519766]; PDLIM7 (BioGRID) [PMID 31519766]; PIKFYVE (BioGRID) [PMID 31519766]; PLA2G4A (BioGRID) [PMID 31519766]; PLEC (BioGRID) [PMID 22863883]; PLEKHA4 (BioGRID) [PMID 31091453]; PLIN3 (BioGRID) [PMID 31519766]; PLPPR2 (BioGRID) [PMID 33961781]; PLS3 (BioGRID) [PMID 31519766]; PNKD (IntAct/BioGRID) [PMID 26186194, 28514442]; PNPLA2 (BioGRID) [PMID 21789191]; PPME1 (BioGRID) [PMID 31519766]; PRC1 (BioGRID) [PMID 31586073]; PRKN (BioGRID) [PMID 35256949, 35509820]; PRMT1 (BioGRID) [PMID 31519766]; PRMT7 (BioGRID) [PMID 31519766]; PRNP (BioGRID) [PMID 36543142]; PRPF31 (BioGRID) [PMID 31519766]; PRPF4 (BioGRID) [PMID 31519766]; PRRC2C (BioGRID) [PMID 31519766]; PSMA7 (BioGRID) [PMID 31519766].
GBF1 interacts with PSMD12 (BioGRID) [PMID 31519766]; PSMD5 (BioGRID) [PMID 31519766]; PSMD7 (BioGRID) [PMID 35831314]; PTP4A3 (IntAct) [PMID 17353931]; PTPN11 (BioGRID) [PMID 31519766]; PTPRM (BioGRID) [PMID 28675297]; PUF60 (BioGRID) [PMID 31519766]; PUS7 (BioGRID) [PMID 26344197]; RAB11A (BioGRID) [PMID 34079125]; RAB2A (BioGRID) [PMID 34079125]; RAB3B (BioGRID) [PMID 34079125]; RAB5A (BioGRID) [PMID 34079125]; RAB7A (BioGRID) [PMID 34432599]; RAB8A (IntAct) [PMID 26824392]; RABL6 (BioGRID) [PMID 22863883]; RAC1 (IntAct/BioGRID) [PMID 31980649]; RAF1 (BioGRID) [PMID 36244648]; RANBP2 (BioGRID) [PMID 31519766]; RANBP3 (BioGRID) [PMID 31519766]; RANGAP1 (BioGRID) [PMID 31519766]; RAPH1 (BioGRID) [PMID 31519766]; RBM26 (BioGRID) [PMID 26344197]; RHOF (BioGRID) [PMID 31871319]; RIPK4 (IntAct/BioGRID) [PMID 26972000]; RNF133 (BioGRID) [PMID 33961781].
GBF1 interacts with RNF4 (BioGRID) [PMID 29180619]; RPAP3 (BioGRID) [PMID 31519766]; RPL18A (BioGRID) [PMID 31519766]; RPL35 (BioGRID) [PMID 31519766]; RPL7L1 (BioGRID) [PMID 31519766]; RPS11 (BioGRID) [PMID 31519766]; RPS27L (BioGRID) [PMID 31519766]; S1PR1 (BioGRID) [PMID 33961781]; SCFD1 (BioGRID) [PMID 31519766]; SCYL2 (BioGRID) [PMID 31519766]; SEC23IP (BioGRID) [PMID 31519766]; SEPTIN11 (BioGRID) [PMID 31519766]; SEPTIN2 (BioGRID) [PMID 31519766]; SEPTIN7 (BioGRID) [PMID 31519766]; SEPTIN9 (BioGRID) [PMID 31519766]; SFN (IntAct/BioGRID) [PMID 36931259]; SH3GL1 (BioGRID) [PMID 31519766]; SHC1 (BioGRID) [PMID 31519766]; SHTN1 (BioGRID) [PMID 31519766]; SLC16A11 (IntAct) [PMID 28666119]; SLC2A1 (BioGRID) [PMID 33961781]; SLC2A9 (BioGRID) [PMID 33961781]; SLC30A5 (BioGRID) [PMID 31519766]; SLC30A6 (BioGRID) [PMID 31519766]; SLK (BioGRID) [PMID 31519766].
GBF1 interacts with SNX1 (BioGRID) [PMID 31519766]; SNX2 (BioGRID) [PMID 31519766]; SPACA1 (IntAct/BioGRID) [PMID 26186194, 28514442, 33961781]; SPART (BioGRID) [PMID 31519766]; SPN (BioGRID) [PMID 33961781]; SQSTM1 (BioGRID) [PMID 31519766]; SRP68 (BioGRID) [PMID 31519766]; SRPK2 (BioGRID) [PMID 26167880]; ST3GAL5 (BioGRID) [PMID 33961781]; STAT3 (BioGRID) [PMID 31519766]; STAU1 (BioGRID) [PMID 30948266, 36232890]; STIP1 (BioGRID) [PMID 33239621]; STK16 (BioGRID) [PMID 33961781]; STK38 (BioGRID) [PMID 31519766]; STRAP (BioGRID) [PMID 31519766]; STX6 (BioGRID) [PMID 34079125]; SWAP70 (BioGRID) [PMID 31519766]; TAGLN2 (BioGRID) [PMID 31519766]; TANC1 (BioGRID) [PMID 31519766]; TANGO6 (BioGRID) [PMID 31519766]; TARS1 (BioGRID) [PMID 31519766]; TBC1D15 (BioGRID) [PMID 31519766]; TIPARP (BioGRID) [PMID 35439318]; TIPRL (BioGRID) [PMID 31519766]; TJP1 (BioGRID) [PMID 31519766].
GBF1 interacts with TLN1 (BioGRID) [PMID 31519766]; TMEM9 (BioGRID) [PMID 33961781]; TMT1A (BioGRID) [PMID 34079125]; TNFRSF1B (IntAct) [PMID 14743216]; TOP3B (BioGRID) [PMID 35748872]; TPD52L2 (BioGRID) [PMID 31519766]; TPR (BioGRID) [PMID 31519766]; TPST2 (BioGRID) [PMID 33961781]; TRIM67 (BioGRID) [PMID 36215168]; TRIML2 (BioGRID) [PMID 31519766]; TTC28 (BioGRID) [PMID 31519766]; TTK (BioGRID) [PMID 31519766]; TUBA1C (BioGRID) [PMID 31519766]; TUBB2A (BioGRID) [PMID 33961781]; TWF1 (BioGRID) [PMID 31519766]; TXNL1 (BioGRID) [PMID 31519766]; TYROBP (BioGRID) [PMID 33961781]; UBAP2 (BioGRID) [PMID 31519766]; UBB (BioGRID) [PMID 31519766]; UBC (BioGRID) [PMID 28190767]; UNC45A (BioGRID) [PMID 31519766]; UPK2 (BioGRID) [PMID 33961781]; USO1 (IntAct/BioGRID/HPRD) [PMID 12634853, 31519766]; USP14 (BioGRID) [PMID 31519766]; USP15 (BioGRID) [PMID 31519766].
GBF1 interacts with VARS1 (BioGRID) [PMID 26344197]; VCL (BioGRID) [PMID 31519766, 34079125]; VCP (BioGRID) [PMID 23383273]; VCPIP1 (BioGRID) [PMID 31519766]; VIRMA (BioGRID) [PMID 29507755]; VOPP1 (BioGRID) [PMID 33961781]; VPS33A (BioGRID) [PMID 29778605]; VSIG4 (BioGRID) [PMID 33961781]; WARS1 (BioGRID) [PMID 31519766]; WDR11 (BioGRID) [PMID 31519766]; WDR45 (BioGRID) [PMID 31519766]; WDR5 (BioGRID) [PMID 33022573]; WEE2-AS1 (BioGRID) [PMID 36168628]; WIPI2 (BioGRID) [PMID 31519766]; XIAP (BioGRID) [PMID 31519766]; XRN1 (BioGRID) [PMID 31519766]; YAP1 (IntAct/BioGRID) [PMID 35044719]; YTHDC2 (BioGRID) [PMID 31519766]; YWHAB (IntAct/BioGRID) [PMID 17353931, 24255178, 35271311, 36931259]; YWHAE (IntAct/BioGRID) [PMID 31519766, 35271311, 36931259]; YWHAG (IntAct/BioGRID/HPRD) [PMID 15324660, 17353931, 31519766, 35271311, 36931259]; YWHAH (IntAct/BioGRID) [PMID 35271311, 36931259]; YWHAQ (IntAct/BioGRID) [PMID 36931259]; YWHAZ (IntAct/BioGRID) [PMID 31519766, 35271311, 36931259]; ZBTB33 (BioGRID) [PMID 31519766].
GBF1 interacts with ZC3HAV1 (BioGRID) [PMID 31519766]; ZDHHC5 (IntAct) [PMID 31402609]; ZFPL1 (BioGRID) [PMID 34079125]; ZRANB1 (BioGRID) [PMID 35944360]; ZSCAN26 (IntAct/BioGRID) [PMID 26496610]; ZYG11B (IntAct/BioGRID) [PMID 32296183]; ZYX (BioGRID) [PMID 31519766].